Phenotype: resistance to chemicals: decreased (sulfometuron methyl)
Species: Saccharomyces cerevisiae S288C
Database: Saccharomyces Genome Database phenotype annotations
Parent terms: is a resistance to chemicals: decreased

Genes whose perturbation gives this phenotype (150):
- YGL024W: null, systematic mutation set, weak sensitivity PMID:14661025
- GAL11 (Gal11p): null, systematic mutation set, moderate sensitivity PMID:14661025
- COX10 (protoheme IX farnesyltransferase): null, systematic mutation set, weak sensitivity PMID:14661025
- FPS1 (Fps1p): null, systematic mutation set, weak sensitivity PMID:14661025
- CSG2 (mannosylinositol phosphorylceramide synthase regulatory subunit): null, systematic mutation set, moderate sensitivity PMID:14661025
- MNN10 (alpha-1,6-mannosyltransferase): null, systematic mutation set, moderate sensitivity PMID:14661025
- ELO3 (fatty acid elongase ELO3): null, systematic mutation set, weak sensitivity PMID:14661025
- GCN1 (Gcn1p): null, systematic mutation set, moderate sensitivity PMID:14661025
- FMP25 (Fmp25p): null, heterozygous diploid, systematic mutation set PMID:14718172
- VPS28 (ESCRT-I subunit protein VPS28): null, classical genetics, SC medium lacking Ile and Val PMID:18794364
- VPS16 (tethering complex subunit VPS16): null, classical genetics, SC medium lacking Ile and Val PMID:18794364
- RDL2 (thiosulfate sulfurtransferase RDL2): null, heterozygous diploid, systematic mutation set PMID:14718172
- PEP3 (tethering complex subunit PEP3): null, classical genetics, SC medium lacking Ile and Val PMID:18794364
- SPT20 (Spt20p): null, systematic mutation set, strong sensitivity PMID:14661025
- PMI40 (mannose-6-phosphate isomerase PMI40): null, heterozygous diploid, systematic mutation set PMID:14718172
- HPC2 (Hpc2p): null, systematic mutation set, weak sensitivity PMID:14661025
- MCD4 (mannose-ethanolamine phosphotransferase MCD4): null, heterozygous diploid, systematic mutation set PMID:14718172
- SNF7 (ESCRT-III subunit protein SNF7): null, systematic mutation set, weak sensitivity PMID:14661025; null, classical genetics, SC medium lacking Ile and Val PMID:18794364
- ERG6 (sterol 24-C-methyltransferase): null, systematic mutation set, moderate sensitivity PMID:14661025
- CTM1 (cytochrome c lysine N-methyltransferase): null, heterozygous diploid, systematic mutation set PMID:14718172
- VPS25 (ESCRT-II subunit protein VPS25): null, classical genetics, SC medium lacking Ile and Val PMID:18794364
- TOM40 (TOM complex pore protein TOM40): null, heterozygous diploid, systematic mutation set PMID:14718172
- RPN3 (proteasome regulatory particle lid subunit RPN3): null, heterozygous diploid, systematic mutation set PMID:14718172
- VPS36 (ESCRT-II subunit protein VPS36): null, classical genetics, SC medium lacking Ile and Val PMID:18794364
- NRE1 (sepiapterin reductase family protein): null, heterozygous diploid, systematic mutation set PMID:14718172
- HUR1 (Hur1p): null, systematic mutation set, moderate sensitivity PMID:14661025
- YVH1 (tyrosine protein phosphatase YVH1): null, systematic mutation set, moderate sensitivity PMID:14661025
- RPL8B (60S ribosomal protein eL8 RPL8B): null, systematic mutation set, weak sensitivity PMID:14661025
- NCS6 (Ncs6p): null, heterozygous diploid, systematic mutation set PMID:14718172
- VMA8 (H(+)-transporting V1 sector ATPase subunit D): null, systematic mutation set, weak sensitivity PMID:14661025
- YER010C (bifunctional 4-hydroxy-4-methyl-2-oxoglutarate aldolase/oxaloacetate decarboxylase): null, heterozygous diploid, systematic mutation set PMID:14718172
- VMR1 (putative ATP-binding cassette multidrug transporter VMR1): null, heterozygous diploid, systematic mutation set PMID:14718172
- VPS20 (ESCRT-III subunit protein VPS20): null, classical genetics, SC medium lacking Ile and Val PMID:18794364
- GCN3 (translation initiation factor eIF2B subunit alpha): null, systematic mutation set, strong sensitivity PMID:14661025
- UMP1 (Ump1p): null, systematic mutation set, weak sensitivity PMID:14661025
- YLR317W: null, heterozygous diploid, systematic mutation set PMID:14718172
- MTF1 (RNA polymerase specificity factor): null, heterozygous diploid, systematic mutation set PMID:14718172
- NIP100 (Nip100p): null, systematic mutation set, moderate sensitivity PMID:14661025
- YJL175W: null, systematic mutation set, weak sensitivity PMID:14661025
- SIN4 (Sin4p): null, systematic mutation set, weak sensitivity PMID:14661025
- LDB16 (Ldb16p): null, systematic mutation set, weak sensitivity PMID:14661025
- VPS15 (ubiquitin-binding serine/threonine protein kinase VPS15): null, classical genetics, SC medium lacking Ile and Val PMID:18794364
- HNM1 (Hnm1p): null, heterozygous diploid, systematic mutation set PMID:14718172
- SRN2 (ESCRT-I subunit protein SRN2): null, classical genetics, SC medium lacking Ile and Val PMID:18794364
- YML003W (uncharacterized protein): null, heterozygous diploid, systematic mutation set PMID:14718172
- REF2 (RNA-processing protein REF2): null, systematic mutation set, strong sensitivity PMID:14661025
- ARG82 (inositol polyphosphate multikinase): null, systematic mutation set, weak sensitivity PMID:14661025
- SPC72 (gamma-tubulin complex subunit SPC72): null, systematic mutation set, moderate sensitivity PMID:14661025
- RRT5 (Rrt5p): null, heterozygous diploid, systematic mutation set PMID:14718172
- PEP7 (phosphatidylinositol-3-phosphate binding protein): null, classical genetics, SC medium lacking Ile and Val PMID:18794364
- ASI2 (Asi2p): null, heterozygous diploid, systematic mutation set PMID:14718172
- RPL34B (60S ribosomal protein eL34 RPL34B): null, systematic mutation set, moderate sensitivity PMID:14661025
- ATG11 (autophagy protein ATG11): null, systematic mutation set, moderate sensitivity PMID:14661025
- STP1 (Stp1p): unspecified, classical genetics, complex medium PMID:1803818
- UBP3 (mRNA-binding ubiquitin-specific protease UBP3): null, systematic mutation set, weak sensitivity PMID:14661025
- SPT8 (SAGA complex subunit SPT8): null, systematic mutation set, moderate sensitivity PMID:14661025
- RRT8 (Rrt8p): null, heterozygous diploid, systematic mutation set PMID:14718172
- CLC1 (clathrin light chain CLC1): null, systematic mutation set, weak sensitivity PMID:14661025
- ARP1 (actin-related protein 1): null, systematic mutation set, moderate sensitivity PMID:14661025
- VPS34 (phosphatidylinositol 3-kinase VPS34): null, classical genetics, SC medium lacking Ile and Val PMID:18794364
- THI6 (bifunctional hydroxyethylthiazole kinase/thiamine-phosphate diphosphorylase): null, heterozygous diploid, systematic mutation set PMID:14718172
- ACM1 (Acm1p): null, heterozygous diploid, systematic mutation set PMID:14718172
- RPL20B (60S ribosomal protein eL20 RPL20B): null, systematic mutation set, weak sensitivity PMID:14661025
- YKL118W: null, systematic mutation set, moderate sensitivity PMID:14661025
- PSK2 (serine/threonine protein kinase PSK2): null, heterozygous diploid, systematic mutation set PMID:14718172
- VMA10 (H(+)-transporting V1 sector ATPase subunit G): null, systematic mutation set, weak sensitivity PMID:14661025
- YRA1 (RNA-binding protein YRA1): null, heterozygous diploid, systematic mutation set PMID:14718172
- CYM1 (pitrilysin family metalloprotease): null, heterozygous diploid, systematic mutation set PMID:14718172
- KEX2 (kexin KEX2): null, systematic mutation set, weak sensitivity PMID:14661025
- YBR219C (uncharacterized protein): null, heterozygous diploid, systematic mutation set PMID:14718172
- HER2 (glutamyl-tRNA(Gln) amidotransferase subunit HER2): null, systematic mutation set, moderate sensitivity PMID:14661025
- LEM3 (Lem3p): null, systematic mutation set, moderate sensitivity PMID:14661025
- GRR1 (SCF ubiquitin ligase complex subunit GRR1): null, systematic mutation set, weak sensitivity PMID:14661025
- BUD7 (exomer complex subunit): null, heterozygous diploid, systematic mutation set PMID:14718172
- PBI1 (Pbi1p): null, heterozygous diploid, systematic mutation set PMID:14718172
- BUD25 (Bud25p): null, systematic mutation set, moderate sensitivity PMID:14661025
- PMR1 (Ca(2+)/Mn(2+)-transporting P-type ATPase PMR1): null, systematic mutation set, moderate sensitivity PMID:14661025
- BET2 (Rab geranylgeranyltransferase BET2): null, heterozygous diploid, systematic mutation set PMID:14718172
- CPD1 (2',3'-cyclic-nucleotide 3'-phosphodiesterase): null, heterozygous diploid, systematic mutation set PMID:14718172
- PHO80 (Pho80p): null, heterozygous diploid, systematic mutation set PMID:14718172
- RPG1 (translation initiation factor eIF3 core subunit a): conditional, classical genetics PMID:20584985
- SNF5 (Snf5p): null, systematic mutation set, weak sensitivity PMID:14661025
- SPT3 (transcriptional regulator SPT3): null, systematic mutation set, weak sensitivity PMID:14661025
- VMA4 (H(+)-transporting V1 sector ATPase subunit E): null, systematic mutation set, moderate sensitivity PMID:14661025
- HOC1 (alpha-1,6-mannosyltransferase): null, systematic mutation set, weak sensitivity PMID:14661025
- SDA1 (Sda1p): null, heterozygous diploid, systematic mutation set PMID:14718172
- NCR1 (sphingolipid transporter): null, heterozygous diploid, systematic mutation set PMID:14718172
- CEF1 (Cef1p): null, heterozygous diploid, systematic mutation set PMID:14718172
- SGF73 (deubiquitination module subunit SGF73): null, systematic mutation set, weak sensitivity PMID:14661025
- SAP30 (Sap30p): null, systematic mutation set, weak sensitivity PMID:14661025
- SNF8 (ESCRT-II subunit protein SNF8): null, systematic mutation set, weak sensitivity PMID:14661025; null, classical genetics, SC medium lacking Ile and Val PMID:18794364
- VRP1 (Vrp1p): null, systematic mutation set, weak sensitivity PMID:14661025
- VPS4 (AAA family ATPase VPS4): null, classical genetics, SC medium lacking Ile and Val PMID:18794364
- PER1 (Per1p): null, systematic mutation set, weak sensitivity PMID:14661025
- BFR1 (Bfr1p): null, systematic mutation set, weak sensitivity PMID:14661025
- CSN9 (Csn9p): null, heterozygous diploid, systematic mutation set PMID:14718172
- MPA43 (Mpa43p): null, heterozygous diploid, systematic mutation set PMID:14718172
- YDR433W: null, systematic mutation set, strong sensitivity PMID:14661025
- VMA7 (H(+)-transporting V1 sector ATPase subunit F): null, systematic mutation set, moderate sensitivity PMID:14661025
- YOR199W: null, systematic mutation set, moderate sensitivity PMID:14661025
- ACT1 (actin): reduction of function, classical genetics, permissive temperature (25°C) PMID:34096057; reduction of function, classical genetics, reduced temperature (14°C) PMID:34096057; reduction of function, classical genetics, elevated temperature (34°C) PMID:34096057; 1 more
- YKL053W: null, heterozygous diploid, systematic mutation set PMID:14718172
- RPL42A (60S ribosomal protein eL42 RPL42A): null, systematic mutation set, weak sensitivity PMID:14661025
- STP22 (ubiquitin-binding ESCRT-I subunit protein STP22): null, classical genetics, SC medium lacking Ile and Val PMID:18794364
- GCN20 (putative AAA family ATPase GCN20): null, systematic mutation set, moderate sensitivity PMID:14661025
- TGL5 (triacylglycerol lipase): null, heterozygous diploid, systematic mutation set PMID:14718172
- ILV6 (acetolactate synthase regulatory subunit): null, systematic mutation set, weak sensitivity PMID:14661025
- VMA6 (H(+)-transporting V0 sector ATPase subunit d): null, systematic mutation set, weak sensitivity PMID:14661025
- RPL14A (60S ribosomal protein eL14 RPL14A): null, systematic mutation set, weak sensitivity PMID:14661025
- SLY1 (syntaxin-binding protein): null, heterozygous diploid, systematic mutation set PMID:14718172
- SAM37 (SAM complex subunit SAM37): null, systematic mutation set, moderate sensitivity PMID:14661025
- TOP1 (DNA topoisomerase 1): null, systematic mutation set, moderate sensitivity PMID:14661025
- LDB19 (Ldb19p): null, systematic mutation set, moderate sensitivity PMID:14661025; null, heterozygous diploid, systematic mutation set PMID:14718172
- SNF2 (SWI/SNF catalytic subunit SNF2): null, systematic mutation set, strong sensitivity PMID:14661025
- HLJ1 (type I HSP40 co-chaperone HLJ1): null, heterozygous diploid, systematic mutation set PMID:14718172
- FYV6 (Fyv6p): null, systematic mutation set, moderate sensitivity PMID:14661025
- YMR193C-A: null, heterozygous diploid, systematic mutation set PMID:14718172
- VMA5 (H(+)-transporting V1 sector ATPase subunit C): null, systematic mutation set, strong sensitivity PMID:14661025
- PEP12 (SNAP receptor PEP12): null, classical genetics, SC medium lacking Ile and Val PMID:18794364
- SSU1 (Ssu1p): null, heterozygous diploid, systematic mutation set PMID:14718172
- SUM1 (Sum1p): null, systematic mutation set, weak sensitivity PMID:14661025
- YMR306C-A: null, heterozygous diploid, systematic mutation set PMID:14718172
- SNF6 (Snf6p): null, systematic mutation set, moderate sensitivity PMID:14661025
- GCN2 (serine/threonine-protein kinase GCN2): null, systematic mutation set, moderate sensitivity PMID:14661025
- HSL1 (protein kinase HSL1): null, heterozygous diploid, systematic mutation set PMID:14718172
- CUS2 (U2 snRNP complex subunit CUS2): null, heterozygous diploid, systematic mutation set PMID:14718172
- OPI9 (Dubious open reading frame; unlikely to encode a functional protein, based on available experimental and comparative sequence data; partially overlaps the verified ORF VRP1/YLR337C): null, systematic mutation set, weak sensitivity PMID:14661025
- MRM1 (Mrm1p): null, systematic mutation set, weak sensitivity PMID:14661025
- VMA2 (H(+)-transporting V1 sector ATPase subunit B): null, systematic mutation set, moderate sensitivity PMID:14661025
- DIP5 (dicarboxylic amino acid permease): null, heterozygous diploid, systematic mutation set PMID:14718172
- DID4 (ESCRT-III subunit protein DID4): null, systematic mutation set, weak sensitivity PMID:14661025; null, classical genetics, SC medium lacking Ile and Val PMID:18794364
- MOG1 (Ran GTPase-binding protein MOG1): null, systematic mutation set, weak sensitivity PMID:14661025
- VMA16 (H(+)-transporting V0 sector ATPase subunit c''): null, systematic mutation set, weak sensitivity PMID:14661025
- SHE9 (She9p): null, systematic mutation set, weak sensitivity PMID:14661025
- FZO1 (mitofusin): null, heterozygous diploid, systematic mutation set PMID:14718172
- DOA4 (ubiquitin-specific protease DOA4): null, classical genetics, SC medium lacking Ile and Val PMID:18794364
- NDE1 (NADH-ubiquinone reductase (H(+)-translocating) NDE1): null, systematic mutation set, weak sensitivity PMID:14661025
- YPK1 (serine/threonine protein kinase YPK1): null, systematic mutation set, moderate sensitivity PMID:14661025
- SPT7 (SAGA histone acetyltransferase complex subunit SPT7): null, systematic mutation set, strong sensitivity PMID:14661025
- AGP2 (Agp2p): null, systematic mutation set, weak sensitivity PMID:14661025
- URE2 (glutathione peroxidase): null, systematic mutation set, moderate sensitivity PMID:14661025
- YAP1 (DNA-binding transcription factor YAP1): null, classical genetics PMID:1878996
- XRN1 (chromatin-binding exonuclease XRN1): null, classical genetics, decreased grow in the presence of sulfometuron methyl, a drug that causes starvation for branched-ch PMID:38440860; reduction of function, classical genetics, decreased grow in the presence of sulfometuron methyl, a drug that causes starvation for branched-ch PMID:38440860
- UME6 (DNA-binding transcriptional regulator UME6): null, systematic mutation set, strong sensitivity PMID:14661025
- MNN11 (alpha-1,6-mannosyltransferase): null, systematic mutation set, weak sensitivity PMID:14661025
- MRPL31 (mitochondrial 54S ribosomal protein mL60 MRPL31): null, systematic mutation set, moderate sensitivity PMID:14661025
- VPH2 (Vph2p): null, systematic mutation set, moderate sensitivity PMID:14661025
- VMA13 (H(+)-transporting V1 sector ATPase subunit H): null, systematic mutation set, moderate sensitivity PMID:14661025
- VPS33 (tethering complex ATP-binding subunit VPS33): null, classical genetics, SC medium lacking Ile and Val PMID:18794364
- GCN4 (amino acid starvation-responsive transcription factor GCN4): null, systematic mutation set, strong sensitivity PMID:14661025; null, classical genetics, SC medium lacking Ile and Val PMID:18794364
